Organism: Canis lupus familiaris
Source: Gene Ontology annotations
Aspect: molecular function
Evidence codes: IBA biological aspect of ancestor; IEA electronic annotation

Genes annotated directly (2):
- CACNG5: enables, IEA
- NALF2: enables, IBA

Genes annotated directly: enables, IBA; IEA (6):
CACNG4 CACNG7 CACNG3 NALF1 CACNG8 CACNG2

Further genes annotated to more specific terms (109):
TSPAN13 KCNE2 DLG1 SCN2B CABP5 KCNIP3 KCNF1 A0A8I3PYI8 LAMP1 FXYD1 CACHD1 NRROS NHERF1 CFTR KCNIP2 TMC7 AKAP9 A0A8I3Q152 KCNAB1 KCNE3 PHPT1 KCNMB1 LRRC38 TMPRSS3 STK39
FXYD6 KCNB1 GEM KCNE5 CABP2 REM1 KCNG1 MICU1 SCN1B ARFGAP2 FXYD2 FXYD7 TMEM168 WNK1 ENSA KCNV1 GRM2 CACNG1 FXYD3 LRRC55 NEDD4 KCNS2 SCN3B SGK1 FKBP1B
LRRC52 KCNIP1 BCL2 KCNS3 ACTN2 CAV1 ANO9 KCNMB2 SLC30A1 FXYD5 RRAD GLRX SMDT1 KCNB2 CAV3 DPP6 ADRB2 KCNMB3 CABP1 RASA3 LRRC26 OXSR1 PTPN3 NEDD4L CABP4
FXYD4 DPP10 STIMATE KCNMB4 SGK3 UNC93A STIM2 A0A8I3MQN7 STOML3 KCNAB3 PRKCB KCNV2 KCNG4 CACNG6 KCNS1 BSND FGF11 GRM7 KCNG3 KCNAB2 SNTA1 FGF12 AMIGO1 CLCN2 WNK2
WNK4 STOM MCUB A0A8I3P4I4 SGK2 STIM1 A0A8I3MJK1 KCNIP4 RANGRF

GO term: channel regulator activity
Binds to and modulates the activity of a channel. A channel catalyzes energy-independent facilitated diffusion, mediated by passage of a solute through a transmembrane aqueous pore or channel.
Identifier: GO:0016247
Parent terms: is a transporter regulator activity
Child terms with annotated genes: channel inhibitor activity (21); channel activator activity (10); ion channel regulator activity (104)
